# decreased interleukin-1 beta secretion

Organism: Mus musculus
Source: Mouse Genome Informatics, Mammalian Phenotype annotations of single-gene genotypes

reduction in the production or release of an interleukin-1 subtype that is synthesized as an inactive membrane-bound pro-protein on monocytes, macrophages and other cells; proteolytic processing of the precursor form by caspase 1 results in release of the active form of interleukin-1beta from the membrane

Genes whose perturbation gives this phenotype (49):
- Ms4a7 (membrane-spanning 4-domains, subfamily A, member 7): Ms4a7<em1.1Jddl>/Ms4a7<em1.1Jddl> PMID:38478630
- Tlr4 (toll-like receptor 4): Tlr4<Lps-2Btlr>/Tlr4<+>; Tlr4<lps-7Btlr>/Tlr4<lps-7Btlr>; Tlr4<lps-7Btlr>/Tlr4<+>; 2 more
- Cd209b (CD209b antigen): Cd209b<tm1Anjm>/Cd209b<tm1Anjm> PMID:20130211
- Nek7 (NIMA (never in mitosis gene a)-related expressed kinase 7): Nek7<M1Btlr>/Nek7<M1Btlr> PMID:26642356; Nek7<M1Btlr>/Nek7<+> PMID:26642356
- Il33 (interleukin 33): Il33<tm1Snak>/Il33<tm1Snak> PMID:20937871
- Map3k8 (mitogen-activated protein kinase kinase kinase 8): Map3k8<M1Btlr>/Map3k8<M1Btlr>
- Mapk3 (mitogen-activated protein kinase 3): Mapk3<m1Btlr>/Mapk3<m1Btlr>
- Myd88 (myeloid differentiation primary response gene 88): Myd88<tm1Aki>/Myd88<tm1Aki> PMID:16407889
- Nox4 (NADPH oxidase 4): Nox4<tm1Syb>/Nox4<tm1Syb> PMID:33086058
- Slfn8 (schlafen 8): Slfn8<tm1Aki>/Slfn8<tm1Aki> PMID:29528433
- Ifi44 (interferon-induced protein 44): Ifi44<tm1b(KOMP)Wtsi>/Ifi44<tm1b(KOMP)Wtsi> PMID:32611756
- Il25 (interleukin 25): Il25<tm1.1Cdon>/Il25<tm1.1Cdon> PMID:25888259
- Nlrp1b (NLR family, pyrin domain containing 1B): Nlrp1b<tm1Bhk>/Nlrp1b<tm1Bhk> PMID:22753929
- Ccr4 (C-C motif chemokine receptor 4): Ccr4<tm1Pwr>/Ccr4<tm1Pwr> PMID:10811868
- Stat1 (signal transducer and activator of transcription 1): Stat1<tm1Rds>/Stat1<tm1Rds> PMID:18493980
- Casp4 (caspase 4, apoptosis-related cysteine peptidase): Casp4<tm1.1Vmd>/Casp4<tm1.1Vmd> PMID:22002608; Casp4<tm1Yuan>/Casp4<tm1Yuan> PMID:29472103
- Cd200r1 (CD200 receptor 1): Cd200r1<tm1Eakj>/Cd200r1<tm1Eakj> PMID:23082204
- Ccl2 (C-C motif chemokine ligand 2): Ccl2<tm1Rol>/Ccl2<tm1Rol> PMID:16728728
- Acss2 (acyl-CoA synthetase short-chain family member 2): Acss2<em22Gpt>/Acss2<em22Gpt> PMID:38515158
- Gsdmd (gasdermin D): Gsdmd<em1Fcw>/Gsdmd<em2Fcw> PMID:26375003; Gsdmd<em3Fcw>/Gsdmd<em3Fcw> PMID:26375003; Gsdmd<m1Btlr>/Gsdmd<m1Btlr>
- Nfkb1 (nuclear factor of kappa light polypeptide gene enhancer in B cells 1, p105): Nfkb1<M5Btlr>/Nfkb1<M5Btlr>
- Tlr2 (toll-like receptor 2): Tlr2<tm1Kir>/Tlr2<tm1Kir> PMID:16547271
- Pycard (PYD and CARD domain containing): Pycard<tm1Vmd>/Pycard<tm1Vmd> PMID:15190255; Pycard<tm1Tno>/Pycard<tm1Tno> PMID:15507117; Pycard<tm1Vmd>/Pycard<tm1Vmd> PMID:16407889; 3 more
- Sh3yl1 (Sh3 domain YSC-like 1): Sh3yl1<tm1Syb>/Sh3yl1<tm1Syb> PMID:33086058
- Ccr5 (C-C motif chemokine receptor 5): Ccr5<tm1Brv>/Ccr5<tm1Brv> PMID:9558111
- Ly96 (lymphocyte antigen 96): Ly96<m1Btlr>/Ly96<m1Btlr>
- Nlrc4 (NLR family, CARD domain containing 4): Nlrc4<tm1Vmd>/Nlrc4<tm1Vmd> PMID:15190255; Nlrc4<m1Btlr>/Nlrc4<m1Btlr>; Nlrc4<m1Btlr>/Nlrc4<+>
- Naip5 (NLR family, apoptosis inhibitory protein 5): Naip5<tm1Vnce>/Naip5<tm1Vnce> PMID:18724372; Naip5<m1Btlr>/Naip5<m1Btlr>; Naip5<m2Btlr>/Naip5<m2Btlr>; 1 more
- Il1b (interleukin 1 beta): Il1b<tm1Dch>/Il1b<tm1Dch> PMID:8666901; Il1b<tm1Lvp>/Il1b<tm1Lvp> PMID:18493980
- Mtdh (metadherin): Mtdh<tm1.2Dsar>/Mtdh<tm1.2Dsar> PMID:25193383
- Il1a (interleukin 1 alpha): Il1a<tm1Yiw>/Il1a<tm1Yiw> PMID:9565638
- Abhd16a (abhydrolase domain containing 16A): Abhd16a<tm1a(EUCOMM)Wtsi>/Abhd16a<tm1a(EUCOMM)Wtsi> PMID:25580854
- C9 (complement component 9): C9<em1Sjlg>/C9<em1Sjlg> PMID:27444648
- Aim2 (absent in melanoma 2): Aim2<Gt(CSG445)Byg>/Aim2<Gt(CSG445)Byg> PMID:20351692; Aim2<tm1.1Vmd>/Aim2<tm1.1Vmd> PMID:20457908; Aim2<tm1Ktak>/Aim2<tm1Ktak> PMID:22695634; 1 more
- Gbp5 (guanylate binding protein 5): Gbp5<tm1Tigm>/Gbp5<tm1Tigm> PMID:22461501
- Lacc1 (laccase domain containing 1): Lacc1<tm1a(KOMP)Wtsi>/Lacc1<tm1a(KOMP)Wtsi> PMID:27478939
- Pilrb1 (paired immunoglobin-like type 2 receptor beta 1): Pilrb1<tm1Pgh>/Pilrb1<tm1Pgh> PMID:20065029
- Ifnb1 (interferon beta 1, fibroblast): Ifnb1<tm1Acgp>/Ifnb1<tm1Acgp> PMID:18493980
- Ncoa3 (nuclear receptor coactivator 3): Ncoa3<tm1Jxu>/Ncoa3<tm1Jxu> PMID:17349961
- Ticam2 (TIR domain containing adaptor molecule 2): Ticam2<M2Btlr>/Ticam2<M2Btlr>; Ticam2<M2Btlr>/Ticam2<+>
- Pgam5 (phosphoglycerate mutase family member 5): Pgam5<tm1d(EUCOMM)Wtsi>/Pgam5<tm1d(EUCOMM)Wtsi> PMID:26582950
- Atm (ataxia telangiectasia mutated): Atm<m5Btlr>/Atm<m5Btlr>
- Peli2 (pellino 2): Peli2<tm1.1Arte>/Peli2<tm1.1Arte> PMID:29674674
- P2rx7 (purinergic receptor P2X, ligand-gated ion channel, 7): P2rx7<tm1Gab>/P2rx7<tm1Gab> PMID:11016935
- Nlrp1a (NLR family, pyrin domain containing 1A): Nlrp1a<m2Btlr>/Nlrp1a<m2Btlr>
- Nlrp3 (NLR family, pyrin domain containing 3): Nlrp3<tm1Tsc>/Nlrp3<tm1Tsc> PMID:16407889; Nlrp3<m1Btlr>/Nlrp3<m1Btlr>; Nlrp3<tm1Flv>/Nlrp3<tm1Flv> PMID:20861349; 18 more
- Fcer1g (Fc receptor, IgE, high affinity I, gamma polypeptide): Fcer1g<tm1Rav>/Fcer1g<tm1Rav> PMID:20493731
- Naipc: Naipc<tm1.1Kmma>/Naipc<tm1.1Kmma> PMID:25732303
- Slc15a4 (solute carrier family 15, member 4): Slc15a4<tm1Tkyo>/Slc15a4<tm1Tkyo> PMID:21277849

Identifier: MP:0008658
Synonyms: decreased catabloin secretion; decreased IL-1 beta secretion; decreased IL-1b secretion; decreased Il1b secretion; reduced catabloin secretion; reduced IL-1 beta secretion
Parent terms: is a abnormal interleukin-1 beta secretion
